# positive regulation by virus of viral protein levels in host cell

Organism: Rattus norvegicus
Source: Gene Ontology annotations
Aspect: biological process
Evidence codes: IEA electronic annotation; ISO sequence orthology

Any process where the infecting virus increases the levels of viral proteins in a cell.

Genes annotated directly (4):
- Hacd3 (3-hydroxyacyl-CoA dehydratase 3): involved in, IEA; ISO
- Tbc1d20 (TBC1 domain family, member 20): involved in, ISO
- Ddb1 (damage-specific DNA binding protein 1): involved in, ISO
- Stau1 (staufen double-stranded RNA binding protein 1): involved in, ISO

Identifier: GO:0046726
Synonyms: positive regulation of viral protein levels; up regulation of viral protein levels in host cell; up-regulation of viral protein levels in host cell; upregulation of viral protein levels in host cell
Parent terms: is a regulation by virus of viral protein levels in host cell; is a positive regulation of viral process
